Organism: Mus musculus
Source: miEAA, GO Annotations indirect mature

microRNAs (37):
- mmu-miR-696
- mmu-miR-19a-3p
- mmu-miR-205-5p
- mmu-miR-494-3p
- mmu-miR-144-3p
- mmu-miR-687
- mmu-miR-335-3p
- mmu-miR-26a-5p
- mmu-miR-152-3p
- mmu-miR-214-3p
- mmu-miR-344d-3p
- mmu-miR-301a-3p
- mmu-miR-466m-5p
- mmu-miR-20a-5p
- mmu-miR-3473a
- mmu-miR-466q
- mmu-miR-148a-3p
- mmu-miR-568
- mmu-miR-466f-5p
- mmu-miR-19b-3p
- mmu-miR-23a-5p
- mmu-miR-216a-5p
- mmu-miR-365-3p
- mmu-miR-410-3p
- mmu-miR-499-5p
- mmu-miR-369-3p
- mmu-miR-21a-5p
- mmu-miR-344e-3p
- mmu-miR-374b-5p
- mmu-miR-669m-5p
- mmu-miR-17-5p
- mmu-miR-466h-5p
- mmu-miR-486a-5p
- mmu-miR-18a-5p
- mmu-miR-26b-5p
- mmu-miR-466j
- mmu-miR-217-5p

microRNA set: regulation of B cell apoptotic process (GO:0002902)
